Organism: Homo sapiens
Source: MSigDB 2026.2.Hs, GO biological process

Members (6):
MAJIN, SUN1, FBXO47, TERB2, TERB1, KASH5

Gene list: GOBP_CHROMOSOME_LOCALIZATION_TO_NUCLEAR_ENVELOPE_INVOLVED_IN_HOMOLOGOUS_CHROMOSOME_SEGREGATION
chromosome localization to nuclear envelope involved in homologous chromosome segregation
Exact source: GO:0090220
